Disease: nuclear type mitochondrial complex I deficiency 10
Species: Homo sapiens
Database: Alliance of Genome Resources disease annotations
Description: A nuclear type mitochondrial complex I deficiency that has material basis in homozygous or compound heterozygous mutation in the NDUFAF2 gene on chromosome 5q12.1.
Identifier: DOID:0112075
Synonyms: MC1DN10; NDUFAF2-RELATED DISORDER
Parent terms: is a autosomal recessive disease; is a nuclear type mitochondrial complex I deficiency
Evidence codes: IAGP association of genotype and phenotype

Associated genes (1):
- NDUFAF2 (NADH:ubiquinone oxidoreductase complex assembly factor 2): implicated, IAGP
